# urea transmembrane transporter activity

Organism: Homo sapiens
Source: Gene Ontology annotations
Aspect: molecular function
Evidence codes: IBA biological aspect of ancestor; IDA direct assay; IEA electronic annotation; ISS sequence or structural similarity; TAS traceable author statement

Enables the transfer of urea from one side of a membrane to the other. Urea is the water soluble compound H2N-CO-NH2.

Genes annotated directly (7):
- SLC14A1 (solute carrier family 14 member 1 (Kidd blood group)): enables, IDA PMID:10514515; IDA PMID:7797558; IDA PMID:7989337; IDA PMID:8997401; 3 more
- AQP9 (aquaporin 9): enables, ISS; IBA
- AQP3 (aquaporin 3 (Gill blood group)): enables, IBA
- AQP7 (aquaporin 7): enables, IDA PMID:9405233; IBA
- AQP7B (aquaporin 7B): enables, IBA
- AQP10 (aquaporin 10): enables, IBA
- SLC14A2 (solute carrier family 14 member 2): enables, IDA PMID:11502588; IDA PMID:17702749; IDA PMID:8647271; TAS PMID:8647271; 4 more

Further genes annotated to more specific terms (1):
- AQP8 (aquaporin 8)

Identifier: GO:0015204
Parent terms: is a transmembrane transporter activity
Child terms with annotated genes: urea channel activity (3)
